hypomyelinating leukodystrophy 16
Mus musculus, Alliance of Genome Resources disease annotations

A hypomyelinating leukodystrophy characterized by onset of hypotonia, nystagmus, and mildly delayed motor development in infancy that has material basis in heterozygous mutation in the TMEM106B gene on chromosome 7p21.

Identifier: DOID:0070405
Synonyms: HLD16; TMEM106B-RELATED CONDITION
Parent terms: is a autosomal dominant disease; is a hypomyelinating leukodystrophy
Evidence codes: IEA electronic annotation

Associated genes (1):
- Tmem106b (transmembrane protein 106B): implicated via orthology, IEA based on TMEM106B (Hsa)
